# lysophosphatidic acid binding

Organism: Canis lupus familiaris
Source: Gene Ontology annotations
Aspect: molecular function
Evidence codes: IEA electronic annotation; ISS sequence or structural similarity

Binding to lysophosphatidic acid (LPA), a phospholipid derivative that acts as a potent mitogen due to its activation of high-affinity G protein-coupled receptors.

Genes annotated directly (2):
- TPP1 (tripeptidyl peptidase 1): enables, IEA; ISS
- CLN6 (CLN6 transmembrane ER protein): enables, ISS; IEA

Genes annotated directly: enables, IEA (6):
LPAR1, PNPLA3, LPAR4, VIL1, GAP43, PPT1

Identifier: GO:0035727
Synonyms: LPA binding
Parent terms: is a phospholipid binding; is a anion binding; is a carbohydrate derivative binding
